Set: il31
Organism: Homo sapiens
Source: Harmonizome dataset GeneRIF Biological Term Annotations
Set type: biological term
Association: gene-biological term associations from literature-supported statements describing functions of genes
Measurement: association by literature curation

Genes (23):
CAMP, CCL2, COL6A5, EGFR, FLG, HRH4, IFNG, IL12B, IL31, IL31RA, IL33, IL4, JUN, MAPK1, MAPK3, MUC5AC, NFATC1, NFATC2, NFKB1, SPINK5, STAT1, STAT5A, STAT6
